Organism: Homo sapiens
Source: Harmonizome dataset DepMap CRISPR Gene Dependency
Set type: cell line
Association: gene-cell line associations by sensitivity of cell line to gene knockdown
Measurement: relative cell proliferation

Genes (454):
TTR, MCCC1, GMDS, LRRC31, CELF4, TASOR2, KRTAP5-9, SLC35A3, TMEM150C, CWH43, TEC, OCIAD2, DSG3, VEPH1, HEBP1, MEP1B, SLC22A11, TMPRSS11B, DSG4, LRRN4CL, FUT3, YIF1A, TNFSF10, PLD1, TIFAB,
SLC35C1, IRF2, B3GNT5, SLC10A4, DHCR7, CARMIL3, SLC25A52, SNX15, PPM1L, CACNA1A, GPSM2, PPHLN1, CHST9, PRG3, NRXN2, TXK, CTTN, KLK9, ST3GAL5, DPP3, LRRIQ4, MYNN, TASOR, GHSR, PPP5C,
P2RX3, TEX35, IL3, PYGM, TBX10, SPINK2, MELTF, KIAA1328, OR1I1, FGF19, ZNF649, AZIN2, MS4A15, TRIM59, DQX1, TLR9, AMBN, CXCL13, PNRC2, UGCG, CPN2, SELENOT, TMEM179B, EDF1, COL4A1,
ZAR1, PACS1, POC5, SLC35A2, GRK2, SLC22A25, MEPE, CAPRIN1, CNIH2, MAP4K2, RGS22, HYLS1, GANAB, CLEC17A, NAA40, ZC3HC1, ST3GAL3, KCNK7, PLCB2, SIPA1, PFN2, B4GALT5, HDLBP, GAL, GALE,
MORC2, ZMAT3, FAM120A, TM4SF4, ING5, BBS1, LARP7, TDRD10, PITPNM1, TNFAIP3, TP63, TTLL5, CFAP36, SLITRK3, SLC10A7, NUDT22, SEPTIN2, CCDC88B, GAB1, CHMP1B, CCDC39, C11orf86, SEPTIN5, CSRP1, CDK8,
XXYLT1, USP13, TM7SF2, EML6, TM2D3, BHLHE23, PLAAT4, B3GAT3, CD63, RASSF6, SUSD6, DNAJC4, DHX29, ALDH1L2, CARTPT, IL22RA1, CPT1A, PIGZ, CIBAR2, TICAM2, CALR, EPGN, SYCE2, CTSF, TRPT1,
NADSYN1, FAM3A, LY6G6C, ARHGEF33, ACY3, TSR3, SERPINI2, ERBB3, ADARB1, BSDC1, C2orf76, TMEM125, OR5A1, VPS4B, HNRNPF, BCHE, VEGFB, SLC22A5, RASGRP2, SLC7A14, MAPDA, THNSL2, SAMD7, ATP6V0E1, MPV17,
ANKRD17, SLC22A8, CLDN11, CCDC158, EPS15L1, STUB1, NPAS4, KIF22, UBE2K, KLF1, EHBP1L1, RAB28, NAALADL2, MPHOSPH8, CD248, EIF4E2, BAD, RAB34, FNDC3B, RAB11FIP4, PEBP1, GABRQ, NCKIPSD, HNRNPH3, PIPOX,
EGR4, PSME3IP1, TMIGD1, LGSN, AWAT1, PLB1, SLC2A2, VPS37C, RCOR2, OR51B5, A2ML1, DNTTIP1, ZNF679, SPINT1, UBE3D, FBXO34, CORO1B, ASNS, GPR152, TM2D2, DAXX, TTC9C, MRGPRD, DOLPP1, DUSP14,
KIF27, CASP10, MOCS2, NOSIP, PTPN20, CAMK2B, FADD, DAGLA, RIMS1, OTUB1, STAT4, MAP3K11, ALG8, MATN1, ACTRT3, AOC2, FLRT1, CRHBP, LCN6, BRD7, SMPD3, LAMP3, HNRNPD, ALG6, GNLY,
SEPTIN4, ADGRE3, TMEM165, CSKMT, RNF114, DSPP, SYNPO2L, ERBB2, OR4D10, CCR3, TM7SF3, UBE2T, JUNB, COMMD1, ZNF837, TRPV4, MUS81, CAVIN4, NUDT5, ACSF2, GAL3ST3, RPTN, TRAF3, ZW10, FADS3,
GALNT1, TLX2, PAK2, MS4A10, SLC22A6, MTHFD2L, ZC3H7A, PRG2, PLA2G4F, CBX5, MGA, FBXO11, KLHL14, CCL17, XKR9, SMCO3, DCANP1, ADGRE5, PRKCSH, FADS1, ERLEC1, PDIA3, TIMM17A, MACROD1, SPATA2,
SSR2, CLEC3B, TPGS2, ATP10D, SLC4A5, ZNF772, SCGB1D1, HSPA12B, TM4SF1, CLDN1, IVD, VPS50, UGP2, FIBP, TRA2A, OR1J1, PPP2R2A, PMM2, PDHX, DCP2, ITGB1, PTPRA, CHAC2, GJA4, MARK2,
RPL22L1, WDPCP, RBM18, TMEM263, DNASE2, DSG2, SLC50A1, CKAP2L, PTPRO, ATG2A, GJA8, NKAPD1, ANKRD13B, ABRAXAS1, SLC16A11, SLC29A2, PERP, SLC6A9, GDPD3, SLC35B2, TMED6, NCALD, GPR151, ZNF155, DDX19B,
CASP14, RNASEH2C, HLA-DMA, OLFML3, BLM, ZNRD2, TMEM127, LRRC55, CABYR, C1QC, PRR35, PHTF1, ANO1, GLT1D1, DNAJB6, NIPAL1, RMDN3, RAB31, PIGA, MS4A6A, MUC20, PSME1, KCNK4, PPFIA1, CARNS1,
PIWIL3, FBXO43, SLC13A2, SPATA32, ZNF239, CXCL6, ZFP36L1, HTT, USP18, CCNC, LRRC66, ECM2, CNOT6L, KCNG1, HSPA13, TOPAZ1, ITGB2, KHDC3L, MYCBPAP, TIPARP, RALGAPA1, CLDN16, CEPT1, SLC6A4, MED23,
GAREM1, ANKLE1, FAAH, RAB3IL1, CUEDC2, JKAMP, DRC7, DRC9, AMDHD1, POLN, UCHL5, TP53BP1, CRYBA1, MCF2L2, MYL6B, CEP250, CBLN3, CERS1, NEURL4, MCPH1, ACTR5, SDHAF2, TXNDC17, CPSF7, UBE2V1,
FAM89B, B3GNT2, ENTREP1, ADCY4, BTC, C17orf58, PPBP, RNF39, NGF, C16orf90, OR7C2, PHF2, CCDC148, COX4I2, PAEP, RTL5, VDAC2, XAGE2, ZBTB3, ADAT2, EMID1, CNGA1, TIMM8A, SPTB, RPRD1A,
LGI3, ESRRA, ZNF706, TRIM26

Set: BICR22
cell line derived from upper aerodigestive tract (Cancer Cell Line Encyclopedia)
Link: https://depmap.org/portal/cell_line/ACH-000794
